Organism: Saccharomyces cerevisiae
Source: YeastEnrichr library GO Biological Process 2018
Set type: genes annotated to a Gene Ontology biological process

Genes (21):
AIM14, BIR1, BXI1, CPR3, ESP1, FIS1, HSP60, KEX1, LOT6, MCA1, MCD1, NMA111, NUC1, OYE2, OYE3, PET9, POR1, RNY1, TDH2, TDH3, TIM18

Set: apoptotic process (GO:0006915)
